Disease: maxillary sinusitis
Species: Rattus norvegicus
Database: Alliance of Genome Resources disease annotations
Description: A sinusitis which involves infection of maxillary sinuses that causes pain or pressure over the cheeks just below the eyes, tooth ache, and headache.
Identifier: DOID:2051
Parent terms: is a sinusitis
Evidence codes: IEA electronic annotation

Associated genes (1):
- Irak4 (interleukin-1 receptor-associated kinase 4): implicated via orthology, IEA based on IRAK4 (Hsa)
